NCIH1793 LUNG
Homo sapiens, Enrichr library Cancer Cell Line Encyclopedia

Set type: genes highly expressed in a cancer cell line relative to other lines
Resource: https://portals.broadinstitute.org/ccle/home

Genes (78):
ABCA4 ABHD4 ADAT3 ADGRG2 ALDH1A2 AMZ1 ANKRD30BL ANXA2R ASB5 BRINP1 CCL26 CCNB3 CDKL2 CDO1 CFAP95 CHIA CHRNA9 CLDN8 COMMD7 CSF1 CTAG2 CYP26A1 CYP4F11 CYP4F2 DNAH11
DNAH12 DNAJC25 DOCK3 DOK5 ENTREP1 GFRA1 HCAR1 HHIPL2 HOATZ JAKMIP3 KIAA0319 KRT4 KYAT1 LOC100130111 LOC100288123 LOC100292680 LOC100506108 LOC100507109 LOC100507475 LOC344595 LVRN MEGF9 MSC NDRG4 NGEF
NIM1K NR0B1 NXT2 OR51B4 OR51B5 OSGIN1 OTX1 PCDHA3 PCDHB13 PCDHB15 PCDHB17P PCDHB18P PCDHB3 PCDHB6 PCDHB7 PDGFD PGM5-AS1 RSPO3 SEC14L4 SHOC1 SLC6A6 SPARCL1 SPATA22 SYT5 TBC1D13
TMOD1 WFDC21P WFDC3
